Phenotype: Abnormal pelvis bone ossification
Species: Homo sapiens
Database: Human Phenotype Ontology gene annotations
Description: An abnormality of the formation and mineralization of any bone of the bony pelvis.
Identifier: HP:0009106
Synonyms: Abnormal ossification involving the bones of the pelvis
Parent terms: is a Abnormal pelvic girdle bone morphology; is a Abnormal enchondral ossification
Child terms with annotated genes: Abnormal ossification of the pubic bone (12)

Genes with this phenotype in their diseases (7):
- LBR (lamin B receptor): Greenberg dysplasia (ORPHA:1426, very frequent)
- DYNC2I1 (dynein 2 intermediate chain 1): Short rib-polydactyly syndrome, Verma-Naumoff type (ORPHA:93271, very frequent)
- DYNC2I2 (dynein 2 intermediate chain 2): Short rib-polydactyly syndrome, Verma-Naumoff type (ORPHA:93271, very frequent)
- WDR35 (WD repeat domain 35): Short rib-polydactyly syndrome, Verma-Naumoff type (ORPHA:93271, very frequent)
- DYNC2H1 (dynein cytoplasmic 2 heavy chain 1): Short rib-polydactyly syndrome, Verma-Naumoff type (ORPHA:93271, very frequent)
- IFT80 (intraflagellar transport 80): Short rib-polydactyly syndrome, Verma-Naumoff type (ORPHA:93271, very frequent)
- LEMD3 (LEM domain containing 3): Isolated osteopoikilosis (ORPHA:166119, frequent)

Further genes annotated to more specific terms (12):
- BNIP1 (BCL2 interacting protein 1)
- CBFB (core-binding factor subunit beta)
- COL2A1 (collagen type II alpha 1 chain)
- DMRT2 (doublesex and mab-3 related transcription factor 2)
- FGFR2 (fibroblast growth factor receptor 2)
- FIG4 (FIG4 phosphoinositide 5-phosphatase)
- GJB2 (gap junction protein beta 2)
- GJB6 (gap junction protein beta 6)
- GSC (goosecoid homeobox)
- NKX3-2 (NK3 homeobox 2)
- RUNX2 (RUNX family transcription factor 2)
- SIK3 (SIK family kinase 3)
